Relations of Homo sapiens BNIP5 in curated interaction databases, through Pathway Commons

BNIP5 interacts with ANAPC4 (BioGRID) [PMID 33961781]; ANKHD1 (BioGRID) [PMID 33961781]; ANKRD17 (BioGRID) [PMID 33961781]; BAX (BioGRID) [PMID 33961781]; BCL2L1 (IntAct/BioGRID) [PMID 32296183]; BCL2L2 (IntAct/BioGRID) [PMID 32296183]; BCL2L2-PABPN1 (IntAct/BioGRID) [PMID 32296183]; BNIP2 (IntAct/BioGRID) [PMID 32296183]; CAPRIN1 (IntAct/BioGRID) [PMID 30021884]; CDC16 (BioGRID) [PMID 33961781]; DCAF16 (BioGRID) [PMID 33961781]; FLAD1 (BioGRID) [PMID 33961781]; GNPAT (BioGRID) [PMID 33961781]; GRPEL1 (BioGRID) [PMID 33961781]; IPO4 (BioGRID) [PMID 33961781]; MAPK14 (BioGRID) [PMID 33961781]; MAPK8 (BioGRID) [PMID 33961781]; MAPK9 (IntAct/BioGRID) [PMID 32296183, 33961781]; MMACHC (BioGRID) [PMID 33961781]; MTHFR (BioGRID) [PMID 33961781]; NAGK (BioGRID) [PMID 33961781]; PDLIM5 (BioGRID) [PMID 33961781]; TBC1D17 (BioGRID) [PMID 33961781]; TCOF1 (IntAct/BioGRID) [PMID 30021884]; USP34 (BioGRID) [PMID 33961781].
BNIP5 interacts with USP7 (BioGRID) [PMID 33961781]; WDR83 (BioGRID) [PMID 33961781]; YWHAE (BioGRID) [PMID 33961781]; YWHAG (BioGRID) [PMID 33961781]; YWHAZ (BioGRID) [PMID 33961781].